Influenza A virus (A/Singapore/1/1957(H2N2)): curated Gene Ontology annotations
Source: UniProt-GOA
Evidence codes: ISS sequence or structural similarity

host cell cytoplasm (cellular component, GO:0030430)
- PA (Protein PA-X): located in, ISS

host cell nucleus (cellular component, GO:0042025)
- PA: located in, ISS
